Organism: Saccharomyces cerevisiae S288C
Source: Gene Ontology annotations
Aspect: biological process
Evidence codes: IDA direct assay

Genes annotated directly (1):
- PAH1 (phosphatidate phosphatase PAH1): involved in, IDA PMID:39009344

GO term: diacylglycerol biosynthetic process
The chemical reactions and pathways resulting in the formation of diacylglycerol, a glyceride in which any two of the R groups (positions not specified) are acyl groups while the remaining R group can be either H or an alkyl group.
Identifier: GO:0006651
Synonyms: diacylglycerol anabolism; diacylglycerol biosynthesis; diacylglycerol formation; diacylglycerol synthesis; diglyceride biosynthesis
Parent terms: is a diacylglycerol metabolic process; is a acylglycerol biosynthetic process
